Organism: Drosophila melanogaster
Source: FlyBase phenotype annotations (phenotypic class, or the anatomical structure affected)

Genes whose perturbation gives this phenotype (5):
- pros (prospero): pros<17> (somatic clone) PMID:22049409
- mir-279 (mir-279 stem loop): mir-279<ex36> (ectopic, somatic clone) PMID:26042831; mir-279<ex117> (ectopic, somatic clone) PMID:26042831
- lace (lace): lace<U2> (somatic clone) PMID:30778062
- Dscam1 (Down syndrome cell adhesion molecule 1): Dscam1<21> (somatic clone) PMID:30778062
- Ggamma30A (G protein gamma subunit 30A): Gγ30A<e00834> PMID:20357107

Phenotype: adult olfactory receptor neuron Gr21a/63a
Adult unilateral odorant receptor neuron that expresses Gr21a and Gr63a (Couto et al., 2005; Kwon et al., 2007; Kaur et al., 2019; Benton et al., 2025). It responds to CO2 levels (Suh et al., 2004; Kwon et al., 2007). Its dendrite transduces signals from antennal basiconic sensillum ab1 and sends output to antennal glomerulus V (Benton et al., 2025). It develops from an Nbb precursor (Benton et al., 2025). There are around 30-40 of these cells on each side (Grabe et al., 2016; Benton et al., 2025).
Identifier: FBbt:00067064
Synonyms: adult olfactory receptor neuron Gr21a; adult ORN Gr21a; ORN (Gr21a); ORN ab1C; ORN_V
Parent terms: is a eo neuron; is a unilateral antennal lobe receptor neuron; is a carbon dioxide sensitive neuron
